Organism: Homo sapiens
Source: Gene Ontology annotations
Aspect: molecular function
Evidence codes: IEA electronic annotation; TAS traceable author statement

Genes annotated directly (3):
- IP6K1 (inositol hexakisphosphate kinase 1): enables, TAS; IEA
- IP6K2 (inositol hexakisphosphate kinase 2): enables, TAS; IEA
- IP6K3 (inositol hexakisphosphate kinase 3): enables, TAS; IEA

GO term: inositol 5-diphosphate pentakisphosphate 5-kinase activity
Catalysis of the reaction: ATP + 5-diphospho-1D-myo-inositol pentakisphosphate = ADP + 5-triphospho-1D-myo-inositol pentakisphosphate.
Identifier: GO:0052836
Parent terms: is a phosphotransferase activity, alcohol group as acceptor; is a inositol phosphate kinase activity
